Organism: Xenopus tropicalis
Source: Alliance of Genome Resources disease annotations
Evidence codes: IEA electronic annotation

Associated genes (1):
- hadh (hydroxyacyl-CoA dehydrogenase): implicated via orthology, IEA based on HADH (Hsa)

Disease: familial hyperinsulinemic hypoglycemia 4
A hyperinsulinemic hypoglycemia characterized by autosomal recessive inheritance of hyperinsulinemic hypoglycemia with seizures that has material basis in mutation in the HADH gene on chromosome 4q25.
Identifier: DOID:0070215
Synonyms: HHF4; hyperinsulinemic hypoglycemia due to short chain 3-hydroxylacyl-CoA dehydrogenase deficiency; hyperinsulinism due to glutamodehydrogenase deficiency; hyperinsulinism due to SCHAD deficiency; hyperinsulinism due to short chain 3-hydroxylacyl-CoA dehydrogenase deficiency
Parent terms: is a autosomal recessive disease; is a hyperinsulinemic hypoglycemia
